# Glycosphingolipid biosynthesis

Organism: Danio rerio
Source: FishEnrichr library KEGG 2019
Set type: genes taking part in a curated pathway

Genes (38):
st8sia5, si:dkey-199f5.8, fut7, b3galt4, st3gal3b, st6galnac6, b3galt10.1, b4galt2, b4galt4, hexa, st3gal5, b4galt1l, b4galnt1b, b3galt1a, glb1, b4galt3, b4galt1, st6galnac5a, b3galt1b, st6galnac4, slc33a1, st3gal4, b3gnt5b, naga, b3gnt3.2,
b3galt8, gla, b3gnt2b, hexb, fut9a, st8sia1, b3gnt5a, gbgt1l9, gbgt1l4, st6galnac3, st3gal2, b3gnt3.4, b3galt2
